Set: CTB-1
Species: Homo sapiens
Database: Harmonizome dataset Sanger Dependency Map Cancer Cell Line Proteomics
Description: cell line derived from B-Cell Non-Hodgkin's Lymphoma Tumour (Cell Model Passports, SIDM00283)
Link: https://cellmodelpassports.sanger.ac.uk/passports/SIDM00283
Set type: cell line
Association: gene-cell line associations by differential expression of genes across cell lines
Measurement: protein expression by mass spectrometry

Higher abundance (99):
POU2F1 CCDC117 SNRPD3 CTCF SRP14 RNASEH2C FTL SF3B2 NAA20 NIBAN2 SF1 MBNL1 RBM33 TOX4 HIP1R RMI2 HCFC1 HSD17B11 FUS UBL4A PCNP TCERG1 SUMO1 TPI1 SET
KMT2D BRAP MRGBP GHRH CCDC97 TRAF2 DAZAP1 FUBP1 LSM8 ZC3H4 HUWE1 SMNDC1 SOD1 POLR2C RCSD1 PI4KA NFYC SARNP TCEA1 MUC3A POLE3 LSM7 XPOT POLR3B SF3A2
ATF7 DCK RBM10 PPIA SLC39A10 SNRPE PLCB3 NASP VMA21 CSTF2 PQBP1 DBI RNF113A SAP130 STX7 TMPO NRF1 PSME1 CRACR2B SMARCC2 MGMT LUC7L2 ELF1 ACIN1 PHF5A
UBE3C RUFY1 SNRPD2 EHD3 PDLIM1 HMGB2 CHTF8 SWAP70 LSM5 IGBP1 CHMP4A SNRPF C11orf58 ZHX2 SF3A1 STMN1 STK36 BCL7A TRIM26 CENPC LSM3 ITGB5 CD2BP2 GINS4

Lower abundance (97):
- AASTH16
- ACAD9 (acyl-CoA dehydrogenase family member 9)
- ACADVL (acyl-CoA dehydrogenase very long chain)
- AP2M1 (adaptor related protein complex 2 subunit mu 1)
- AP2S1 (adaptor related protein complex 2 subunit sigma 1)
- APMAP (adipocyte plasma membrane associated protein)
- ARL6IP1 (ARL6 interacting reticulophagy regulator 1)
- ATAD1 (ATPase family AAA domain containing 1)
- ATAD3A (ATPase family AAA domain containing 3A)
- ATP6V0D1 (ATPase H+ transporting V0 subunit d1)
- BZW1 (basic leucine zipper and W2 domains 1)
- CCDC47 (coiled-coil domain containing 47)
- CLK3 (CDC like kinase 3)
- CLTC (clathrin heavy chain)
- COQ3 (coenzyme Q3, methyltransferase)
- CORO1B (coronin 1B)
- CRNKL1 (crooked neck pre-mRNA splicing factor 1)
- CWC22 (CWC22 spliceosome associated protein)
- DCTN4 (dynactin subunit 4)
- DDOST (dolichyl-diphosphooligosaccharide--protein glycosyltransferase non-catalytic subunit)
- DNAJB11 (DnaJ heat shock protein family (Hsp40) member B11)
- DPM3 (dolichyl-phosphate mannosyltransferase subunit 3, regulatory)
- DPP9 (dipeptidyl peptidase 9)
- EHBP1L1 (EH domain binding protein 1 like 1)
- EMC1 (ER membrane protein complex subunit 1)
- ENTPD1 (ectonucleoside triphosphate diphosphohydrolase 1)
- ERLIN1 (ER lipid raft associated 1)
- EXOSC10 (exosome component 10)
- GALNT5 (polypeptide N-acetylgalactosaminyltransferase 5)
- GFM1 (G elongation factor mitochondrial 1)
- GNA11 (G protein subunit alpha 11)
- GNAS (GNAS complex locus)
- GNB1 (G protein subunit beta 1)
- GNG12 (G protein subunit gamma 12)
- GPSM1 (G protein signaling modulator 1)
- GTF3C2 (general transcription factor IIIC subunit 2)
- HARS2 (histidyl-tRNA synthetase 2, mitochondrial)
- HCCS (holocytochrome c synthase)
- HDHD3 (haloacid dehalogenase like hydrolase domain containing 3)
- IMP3 (IMP U3 small nucleolar ribonucleoprotein 3)
- IRF2BPL (interferon regulatory factor 2 binding protein like)
- KRT77 (keratin 77)
- LMF2 (lipase maturation factor 2)
- MAK16 (MAK16 homolog)
- MKKS (MKKS centrosomal shuttling protein)
- MLPH (melanophilin)
- MMS19 (MMS19 cytosolic iron-sulfur assembly component)
- MRPL17 (mitochondrial ribosomal protein L17)
- MRPL21 (mitochondrial ribosomal protein L21)
- MRPL24 (mitochondrial ribosomal protein L24)
- MRPL3 (mitochondrial ribosomal protein L3)
- MRPL38 (mitochondrial ribosomal protein L38)
- MRPL43 (mitochondrial ribosomal protein L43)
- MRPS18B (mitochondrial ribosomal protein S18B)
- MRPS2 (mitochondrial ribosomal protein S2)
- MRPS22 (mitochondrial ribosomal protein S22)
- MRPS27 (mitochondrial ribosomal protein S27)
- MTCH2 (mitochondrial carrier 2)
- MTX1 (metaxin 1)
- MTX2 (metaxin 2)
- NCLN (nicalin)
- NOL6 (nucleolar protein 6)
- NUP155 (nucleoporin 155)
- OVCA2 (OVCA2 serine hydrolase domain containing)
- PDIA5 (protein disulfide isomerase family A member 5)
- PFN2 (profilin 2)
- PNO1 (partner of NOB1 homolog)
- POP1 (POP1 ribonuclease P/MRP subunit)
- PTGES2 (prostaglandin E synthase 2)
- QSER1 (glutamine and serine rich 1)
- RAB10 (RAB10, member RAS oncogene family)
- RAB23 (RAB23, member RAS oncogene family)
- RAB2A (RAB2A, member RAS oncogene family)
- RCN1 (reticulocalbin 1)
- RPN1 (ribophorin I)
- SACM1L (SAC1 like phosphatidylinositide phosphatase)
- SCFD1 (sec1 family domain containing 1)
- SEC24A (SEC24 homolog A, COPII component)
- SEC61B (SEC61 translocon subunit beta)
- SFT2D2 (SFT2 domain containing 2)
- SNTB2 (syntrophin beta 2)
- SNX33 (sorting nexin 33)
- SPCS3 (signal peptidase complex subunit 3)
- SRPRB (SRP receptor subunit beta)
- SSR4 (signal sequence receptor subunit 4)
- TBCD (tubulin folding cofactor D)
- TEX10 (testis expressed 10)
- THNSL1 (threonine synthase like 1)
- TMED7 (transmembrane p24 trafficking protein 7)
- TMX2 (thioredoxin related transmembrane protein 2)
- TOR1AIP2 (torsin 1A interacting protein 2)
- UQCRC1 (ubiquinol-cytochrome c reductase core protein 1)
- USE1 (unconventional SNARE in the ER 1)
- XAB2 (XPA binding protein 2)
- XPO7 (exportin 7)
- ZMYM2 (zinc finger MYM-type containing 2)
- ZW10 (zw10 kinetochore protein)
